Organism: Homo sapiens
Source: Human Phenotype Ontology gene annotations

Genes with this phenotype in their diseases (21):
- GATM (glycine amidinotransferase): Primary Fanconi renotubular syndrome (ORPHA:3337, frequent)
- NDUFAF6 (NADH:ubiquinone oxidoreductase complex assembly factor 6): Primary Fanconi renotubular syndrome (ORPHA:3337, frequent)
- MCCC2 (methylcrotonyl-CoA carboxylase subunit 2): 3-methylcrotonyl-CoA carboxylase 2 deficiency (OMIM:210210, 3/5)
- SLC22A5 (solute carrier family 22 member 5): systemic primary carnitine deficiency disease (OMIM:212140, 5/5)
- CTNS (cystinosin, lysosomal cystine transporter): nephropathic cystinosis (OMIM:219800)
- HMGCL (3-hydroxy-3-methylglutaryl-CoA lyase): 3-hydroxy-3-methylglutaric aciduria (OMIM:246450)
- DLD (dihydrolipoamide dehydrogenase): Pyruvate dehydrogenase E3 deficiency (ORPHA:2394, occasional)
- ACADM (acyl-CoA dehydrogenase medium chain): medium chain acyl-CoA dehydrogenase deficiency (OMIM:201450)
- SLC25A20 (solute carrier family 25 member 20): Carnitine-acylcarnitine translocase deficiency (ORPHA:159, very frequent)
- ACAD8 (acyl-CoA dehydrogenase family member 8): isobutyryl-CoA dehydrogenase deficiency (OMIM:611283); Isobutyryl-CoA dehydrogenase deficiency (ORPHA:79159, frequent)
- SLC34A1 (solute carrier family 34 member 1): Primary Fanconi renotubular syndrome (ORPHA:3337, frequent)
- HADH (hydroxyacyl-CoA dehydrogenase): Hyperinsulinism due to short chain 3-hydroxylacyl-CoA dehydrogenase deficiency (ORPHA:71212, occasional)
- TRMU (tRNA mitochondrial 2-thiouridylase): Mitochondrial myopathy with reversible cytochrome C oxidase deficiency (ORPHA:254864, occasional)
- NDUFA2 (NADH:ubiquinone oxidoreductase subunit A2): mitochondrial complex I deficiency, nuclear type 13 (OMIM:618235, 1/2)
- MT-TE (mitochondrially encoded tRNA glutamic acid): Mitochondrial myopathy with reversible cytochrome C oxidase deficiency (ORPHA:254864, occasional)
- COL7A1 (collagen type VII alpha 1 chain): Autosomal recessive generalized dystrophic epidermolysis bullosa, intermediate form (ORPHA:89842, frequent)
- EHHADH (enoyl-CoA hydratase and 3-hydroxyacyl CoA dehydrogenase): Primary Fanconi renotubular syndrome (ORPHA:3337, frequent)
- ACADVL (acyl-CoA dehydrogenase very long chain): very long chain acyl-CoA dehydrogenase deficiency (OMIM:201475, 3/3)
- ACAD9 (acyl-CoA dehydrogenase family member 9): Acyl-CoA dehydrogenase 9 deficiency (ORPHA:99901, frequent)
- MCCC1 (methylcrotonyl-CoA carboxylase subunit 1): 3-methylcrotonyl-CoA carboxylase 1 deficiency (OMIM:210200, 3/3)
- NADK2 (NAD kinase 2, mitochondrial): Progressive encephalopathy with leukodystrophy due to DECR deficiency (ORPHA:431361, frequent)

Further genes annotated to more specific terms (3):
CPT2 MMP1 SCO1

Phenotype: Decreased circulating carnitine concentration
The concentration of carnitine in the blood circulation is below the lower limit of normal.
Identifier: HP:0003234
Synonyms: Decreased carnitine concentration; Decreased carnitine level; Decreased carnitine level in blood; Decreased plasma carnitine; Reduced carnitine concentration; Reduced carnitine level
Parent terms: is a Abnormality of mitochondrial metabolism; is a Abnormal circulating carnitine concentration
Child terms with annotated genes: Decreased plasma free carnitine (3); Decreased plasma total carnitine (4)
